regulation of cAMP-dependent protein kinase activity
Mus musculus, miEAA, miRPathDB GO Biological process mature

microRNAs (1):
- mmu-miR-16-5p
